Organism: Mus musculus
Source: Gene Ontology annotations
Aspect: biological process
Further genes annotated only to more specific terms: 643
Evidence codes: IBA biological aspect of ancestor; IC inferred by curator; IEA electronic annotation; ISO sequence orthology; ISS sequence or structural similarity

Genes annotated directly (8):
- Ppa2 (pyrophosphatase (inorganic) 2): involved in, IEA; IBA
- Enpp3 (ectonucleotide pyrophosphatase/phosphodiesterase 3): involved in, IEA; ISO
- Lhpp (phospholysine phosphohistidine inorganic pyrophosphate phosphatase): involved in, ISS; IEA; ISO
- Enpp1 (ectonucleotide pyrophosphatase/phosphodiesterase 1): involved in, ISO
- Ppa1 (pyrophosphatase (inorganic) 1): acts upstream of or within, IC PMID:1914521 | involved in, IEA; IBA
- Epm2a (epilepsy, progressive myoclonic epilepsy, type 2 gene alpha): involved in, IEA
- Tgfb1 (transforming growth factor, beta 1): involved in, ISS; IEA; ISO
- Impa1 (inositol (myo)-1(or 4)-monophosphatase 1): involved in, ISO

GO term: phosphate-containing compound metabolic process
The chemical reactions and pathways involving the phosphate group, the anion or salt of any phosphoric acid.
Identifier: GO:0006796
Synonyms: phosphate metabolism
Parent terms: is a metabolic process
Child terms with annotated genes: phosphorylation (501); dephosphorylation (151)
